# muscular septum morphogenesis

Organism: Mus musculus
Source: Gene Ontology annotations
Aspect: biological process
Evidence codes: IGI genetic interaction; IMP mutant phenotype

The process in which the muscular septum is generated and organized. The muscular septum is the lower part of the ventricular septum.

Genes annotated directly (5):
- Fzd1 (frizzled class receptor 1): acts upstream of or within, IGI with Fzd2 PMID:20940229; IGI with Vangl2 PMID:20940229
- Fzd2 (frizzled class receptor 2): acts upstream of or within, IGI with Fzd1 PMID:20940229; IGI with Vangl2 PMID:20940229
- Hey2 (hairy/enhancer-of-split related with YRPW motif 2): involved in, IMP PMID:12372254
- Tgfbr3 (transforming growth factor, beta receptor III): involved in, IMP PMID:12773577
- Vangl2 (VANGL planar cell polarity 2): acts upstream of or within, IGI with Fzd1 PMID:20940229; IGI with Fzd2 PMID:20940229

Shown not to apply (1):
- Bmp4 (bone morphogenetic protein 4): involved in, IMP PMID:18924235

Identifier: GO:0003150
Parent terms: is a muscle tissue morphogenesis; part of ventricular septum morphogenesis
